Organism: Homo sapiens
Source: KEA3, GTEx.coexp library
Content: genes co-expressed with the kinase across GTEx samples

Co-expressed genes (300):
CACFD1, TIMCC, CDC50B, GLOD5, CLDN7, GRTP1, BPNT1, NIPSNAP3A, C1QTNF2, FBLIM1, TBXA2R, SLC17A4, FOXL1, THSD4, ARHGEF39, FOXS1, PAWR, RAB17, SMIM22, FMO4, DSTN, JAK2, SACK1E, HNF1A, TMEM106C,
ANKS4B, FUT6, RCAN2, PIP4K2C, TM7SF3, GPR63, MGAT4B, POLD4, TMEM45B, FUT3, WWP2, MSC-AS1, ENTPD8, B3GNT6, PXMP2, FUCA1, RASL12, MIPOL1, TMEM220, TASP1, HRCT1, PRELID2, RPS6KA6, PRKG1, NBEAL1,
SLC35A3, CYP4F11, ANXA4, LNX2, PPARA, STIMATE, SUGCT, SMIM2-AS1, PABIR1, CRISPLD1, FMOD, ST6GALNAC1, COBLL1, ENTPD5, PMPCB, MCEE, PDGFA, SDK1, ALDH1B1, NOTCH3, CMPK1, KANK1, KIAA1671, CRYZ, DAP,
HNF4A, RNF180, GFPT1, SCIN, MOGAT2, ASPN, OMP, PEX13, TST, PCK2, NAALADL2, ARSD, ADRA2C, SHROOM3, HCCAT5, PGCKA1, FOXP4, SLC37A4, LTBP1, FILIP1L, CPT2, TPH1, RGS5, CASP6, WTIP,
TRABD2B, MGST2, CTPS1, TMED7, SUSD5, XDH, FUT2, AKR7L, ITGA11, LINC01592, CASK, RBM47, GORASP2, GULP1, CDC42EP1, KCNA5, UGDH, SORBS2, FRZB, BCKDHB, SCP2, COL18A1, ABCD3, ACTA2, LDLRAD2,
SLC25A34-AS1, PTGR1, LSR, UFL1, LRP5, SLC35D1, IGFBPL1, SERINC2, GPR20, CALHM5, HNF1A-AS1, CAPN5, DUSP19, HSD17B2, AKR1A1, SLC41A2, TXNDC17, BCL2L15, CYP4X1, ARHGEF10L, ADH1C, CRYBB3, JAG1, MYO1E, MROH3P,
MYO1D, HEPH, NR1I2, FOXC1, AKR1C3, INSIG2, LINC00310, LINC00670, UGT2A3, TVP23B, LINC02398, HTR1B, ADI1, SNX7, CASC18, PBLD, FGF13-AS1, BACE2, LINC01600, MIA2, ZFHX3, SUCLG2, SPIN4, B3GNT3, FOXA3,
STX19, NR2F6, SLC35D2, COL14A1, PDE3A, TC2N, GALE, CNNM2, SGK2, MRAP2, ZNF823, BAIAP2L1, CYP3A5, NT5DC1, KRTCAP3, TSPAN8, CNTN4, PRSS8, MPST, MARVELD3, GGTA1P, SYNJ2BP, LINC02701, CCDC190, SOWAHB,
VPS13A, LRRC31, CCDC3, RASSF6, IGFBP7, PLN, MTMR8, TAGLN, ITGA8, CDH13, AOPEP, SACS-AS1, LGR6, CCNYL1, FOXC2, HAAO, PPIC, PXDC1, GCNT4, CD2AP, TBX18, IGFBP2, SLC26A6, PRDM6, GMDS,
FHL5, GPX2, GPR39, ATP8B1, ANXA11, SATL1, CES2, ACAN, PRDM16, TMEM87B, TJP3, EXT1, HEY2, DENND1B, C11orf24, MPP7, LINC02523, TMEM181, C12orf75, MMUT, TM9SF2, PACSIN2, CLRN3, B3GALNT2, AMIGO2,
MCAM, STK38L, ST7, TOM1L1, ART4, CD151, SPR, NOX4, GDF7, FLNA, LINC00543, ESD, GOLPH3L, LIPH, PPP1R14A, METAP1, GPRC5C, TM9SF3, PTPRK, SLC25A5, ITGA10, LLGL2, LINC00114, ZNF69, PLS1,
APOOL, P2RX1, CRIP1, CHP1, CSRP2, GALNT7, CHSY3, NTF3, TMED2, ACTN4, MFGE8, CYP2C18, ENOX2, ST14, CPED1, LINC02544, DOK4, DMRTA1, NET1, ROR1, NMD3, PRR15L, MTFR1, PLPBP, PLS3

Kinase: FRK (fyn related Src family tyrosine kinase)
